Organism: Homo sapiens
Source: Rat Genome Database disease ontology annotations
Evidence codes: EXP inferred from experiment; IAGP association of genotype and phenotype; IDA direct assay; ISO sequence orthology; ISS sequence or structural similarity

Genes annotated directly (14):
- DRD2 (dopamine receptor D2): ISO PMID:19467315 | treatment, ISO PMID:22876458
- DRD3 (dopamine receptor D3): EXP from CTD PMID:10523822
- DRD4 (dopamine receptor D4): susceptibility, IAGP PMID:25258183
- BAIAP2 (BAR/IMD domain containing adaptor protein 2): IAGP PMID:15303240
- SOX5 (SRY-box transcription factor 5): IAGP from ClinVar
- CELSR3 (cadherin EGF LAG seven-pass G-type receptor 3): IAGP from ClinVar PMID:25590979; IAGP from ClinVar PMID:30257206
- HDC (histidine decarboxylase): EXP from CTD; IAGP from ClinVar; IAGP from ClinVar PMID:25741868; 1 more | susceptibility, IAGP from OMIM
- NLGN4X (neuroligin 4 X-linked): IAGP from ClinVar PMID:25741868
- SLITRK1 (SLIT and NTRK like family member 1): EXP from CTD; IAGP from ClinVar; IAGP from OMIM; 5 more
- SLC6A3 (solute carrier family 6 member 3): ISS from MouseDO
- MET (MET proto-oncogene, receptor tyrosine kinase): ISS from MouseDO
- TDO2 (tryptophan 2,3-dioxygenase): IAGP PMID:8873217
- HCN4 (hyperpolarization activated cyclic nucleotide gated potassium channel 4): IDA PMID:22683190
- MECP2 (methyl-CpG binding protein 2): IAGP from ClinVar PMID:11007980

Shown not to apply (1):
- DRD4 : no association, IAGP PMID:8725747

Disease: Gilles de la Tourette syndrome
A tic disorder that is characterized by multiple physical (motor) tics and at least one vocal (phonic) tic present for more than a year.
Identifier: DOID:11119
Synonyms: chronic motor and vocal tic disorder; combined multiple motor and vocal tic disorder; Gilles de la Tourette's disease; Gilles De La Tourette's Syndrome; GTS; Guinon's disease
Parent terms: is a syndrome; is a tic disorder; is a basal ganglia disease; is a Nervous System Heredodegenerative Disorders
